Relations of Homo sapiens MDGA2 in MSigDB transcription factor motif sets, through Pathway Commons

MDGA2 has its expression controlled by CBFA2T2; CBFA2T3; CEBPA; IRF1; MAFG; MYB; NF1; NFE2L1; RUNX1.